Organism: Homo sapiens
Source: Rat Genome Database disease ontology annotations
Evidence codes: EXP inferred from experiment; IAGP association of genotype and phenotype

Genes annotated directly (1):
- C9 (complement C9): EXP from CTD; IAGP from ClinVar; IAGP from OMIM; 3 more

Disease: complement component 9 deficiency
A complement deficiency that is characterized by recurrent bacterial infections, has material basis in mutation in the C9 gene.
Identifier: DOID:0060303
Synonyms: C9D; C9 deficiency
Parent terms: is a complement deficiency
